GO term: ESCRT III complex disassembly
Species: Gallus gallus
Database: Gene Ontology annotations
Description: The disaggregation of an ESCRT III complex into its constituent components.
Identifier: GO:1904903
Parent terms: is a ESCRT complex disassembly
Aspect: biological process
Evidence codes: IEA electronic annotation

Genes annotated directly (1):
- VPS4B (vacuolar protein sorting 4 homolog B): involved in, IEA
